Organism: Dictyostelium discoideum
Source: Gene Ontology annotations
Aspect: biological process
Evidence codes: IBA biological aspect of ancestor; IEA electronic annotation

Genes annotated directly (2):
- DDB_G0276253 (hypothetical protein): involved in, IEA; IBA
- DDB_G0282759 (hypothetical protein): involved in, IEA; IBA

GO term: fructose 2,6-bisphosphate metabolic process
The chemical reactions and pathways involving fructose 2,6-bisphosphate. The D enantiomer is an important regulator of the glycolytic and gluconeogenic pathways. It inhibits fructose 1,6-bisphosphatase and activates phosphofructokinase.
Identifier: GO:0006003
Synonyms: fructose 2,6-bisphosphate metabolism
Parent terms: is a organophosphate metabolic process; is a carbohydrate derivative metabolic process
